Organism: Drosophila melanogaster
Source: Gene Ontology annotations
Aspect: cellular component
Evidence codes: IBA biological aspect of ancestor; ISS sequence or structural similarity

Genes annotated directly (5):
- CanA-14F: part of, IBA
- CanA1: part of, IBA; ISS PMID:1331060
- CanB: part of, IBA; ISS PMID:1331060
- CanB2: part of, IBA; ISS PMID:8921860
- Pp2B-14D (Protein phosphatase 2B at 14D): part of, IBA; ISS PMID:8313960

GO term: calcineurin complex
A heterodimeric calcium ion and calmodulin dependent protein phosphatase composed of catalytic and regulatory subunits; the regulatory subunit is very similar in sequence to calmodulin.
Identifier: GO:0005955
Synonyms: protein phosphatase type 2B complex
Parent terms: is a protein serine/threonine phosphatase complex; is a intracellular protein-containing complex
